# congenital fibrosis of the extraocular muscles 2

Organism: Drosophila melanogaster
Source: Alliance of Genome Resources disease annotations
Evidence codes: IEA electronic annotation

A congenital fibrosis of the extraocular muscles that is characterized by bilateral ptosis and restrictive ophthalmoplegia with the globes fixed in extreme abduction (exotropia) and that has material basis in homozygous mutation in the ARIX gene on chromosome 11q13.

Associated genes (1):
- PHDP (Putative homeodomain protein): implicated via orthology, IEA based on PHOX2A (Hsa)

Identifier: DOID:0081016
Synonyms: CFEOM2; congenital fibrosis of extraocular muscles 2; FEOM2 LOCUS
Parent terms: is a autosomal recessive disease; is a ptosis; is a congenital fibrosis of the extraocular muscles; is a Hereditary Eye Diseases
